Transcription factor: GATA12 (AT5G25830)
Species: Arabidopsis thaliana
Database: AGRIS AtRegNet

Confirmed direct targets, PMID 25533953 (1):
PGSIP1

Confirmed direct targets, activated, PMID 25265867 (1):
VND7
